# palmitoyltransferase complex (GO:0002178)

Organism: Homo sapiens
Source: miEAA, GO Annotations indirect mature

microRNAs (79):
hsa-miR-4803, hsa-miR-3926, hsa-miR-766-5p, hsa-miR-671-5p, hsa-miR-548c-3p, hsa-miR-3187-3p, hsa-miR-8485, hsa-miR-585-5p, hsa-miR-8079, hsa-miR-199a-5p, hsa-miR-6757-5p, hsa-miR-1245a, hsa-miR-330-5p, hsa-miR-8057, hsa-miR-1185-1-3p, hsa-miR-1185-2-3p, hsa-miR-513c-5p, hsa-miR-760, hsa-miR-3162-5p, hsa-miR-191-5p, hsa-miR-6805-3p, hsa-miR-770-5p, hsa-miR-409-5p, hsa-miR-6894-5p, hsa-miR-1322,
hsa-miR-4799-3p, hsa-miR-6822-3p, hsa-miR-4302, hsa-miR-5682, hsa-miR-4720-5p, hsa-miR-6873-3p, hsa-miR-361-3p, hsa-miR-6515-5p, hsa-miR-4443, hsa-miR-922, hsa-miR-514b-5p, hsa-miR-376c-3p, hsa-miR-4712-5p, hsa-let-7f-2-3p, hsa-miR-3128, hsa-miR-29b-3p, hsa-miR-4435, hsa-miR-885-3p, hsa-miR-29c-3p, hsa-miR-16-1-3p, hsa-miR-1236-3p, hsa-miR-4701-5p, hsa-miR-5691, hsa-miR-125a-5p, hsa-miR-4774-3p,
hsa-miR-4640-3p, hsa-miR-186-5p, hsa-miR-6817-3p, hsa-miR-6798-3p, hsa-miR-338-5p, hsa-miR-4726-3p, hsa-miR-7110-3p, hsa-miR-203a-5p, hsa-miR-6868-5p, hsa-miR-124-3p, hsa-miR-6871-3p, hsa-miR-199b-5p, hsa-miR-216b-5p, hsa-miR-588, hsa-miR-1-3p, hsa-miR-3152-5p, hsa-miR-765, hsa-miR-548s, hsa-miR-16-5p, hsa-miR-101-3p, hsa-miR-7154-3p, hsa-miR-3194-3p, hsa-miR-377-3p, hsa-miR-1277-5p, hsa-miR-5588-5p,
hsa-miR-144-3p, hsa-miR-134-5p, hsa-miR-29a-3p, hsa-miR-6768-3p
